# negative regulation of connective tissue growth factor production (GO:0032683)

Organism: Homo sapiens
Source: miEAA, GO Annotations indirect mature

microRNAs (1):
hsa-miR-335-5p
